Organism: Mus musculus
Source: Enrichr library MGI Mammalian Phenotype Level 4 2024
Set type: genes associated with a phenotype
Resource: http://www.informatics.jax.org/

Genes (20):
- Abcb1b (ATP-binding cassette, sub-family B member 1B)
- Agtr2 (angiotensin II receptor, type 2)
- Arx (aristaless related homeobox)
- Atp6v0a1 (ATPase, H+ transporting, lysosomal V0 subunit A1)
- C3 (complement component 3)
- Dcx (doublecortin)
- Eml1 (echinoderm microtubule associated protein like 1)
- Gdi1 (GDP dissociation inhibitor 1)
- Gnptab (N-acetylglucosamine-1-phosphate transferase, alpha and beta subunits)
- Gria2 (glutamate receptor, ionotropic, AMPA2 (alpha 2))
- Lmx1a (LIM homeobox transcription factor 1 alpha)
- Man2b1 (mannosidase 2, alpha B1)
- Ncam1 (neural cell adhesion molecule 1)
- Nfib (nuclear factor I/B)
- Npc1 (NPC intracellular cholesterol transporter 1)
- Slc9a6 (solute carrier family 9 (sodium/hydrogen exchanger), member 6)
- Snap25 (synaptosomal-associated protein 25)
- Sox11 (SRY (sex determining region Y)-box 11)
- Ss18l1 (SS18, nBAF chromatin remodeling complex subunit like 1)
- Trp73 (transformation related protein 73)

Set: Abnormal Hippocampus CA3 Region Morphology MP:0008267
